latamoxef
Homo sapiens, Probes & Drugs

Targets (10):
- MRDA: inhibitor; drug target
- MRCA: inhibitor
- SLC15A2 (solute carrier family 15 member 2): cellular pActivity 4.06
- PBPC: inhibitor
- MRCB: inhibitor
- DACA: inhibitor; drug target
- DACB: inhibitor
- DACC: inhibitor; drug target
- FTSI: binding agent
- PTGS1 (prostaglandin-endoperoxide synthase 1): biochemical pActivity 5.03
